# combined oxidative phosphorylation deficiency 13

Organism: Xenopus tropicalis
Source: Alliance of Genome Resources disease annotations
Evidence codes: IEA electronic annotation

A combined oxidative phosphorylation deficiency characterized by development of severe neurological impairment in the first months of life that has material basis in homozygous or compound heterozygous mutation in the PNPT1 gene on chromosome 2p16.1.

Associated genes (1):
- pnpt1 (polyribonucleotide nucleotidyltransferase 1): implicated via orthology, IEA based on PNPT1 (Hsa)

Identifier: DOID:0111467
Synonyms: COMBINED OXIDATIVE PHOSPHORYLATION DEFECT TYPE 13; COXPD13
Parent terms: is a autosomal recessive disease; is a combined oxidative phosphorylation deficiency
